AML193
Homo sapiens, Harmonizome dataset CCLE Cell Line Gene CNV Profiles

Set type: cell line
Association: gene-cell line associations by copy number variation of gene across cell lines
Measurement: copy number variation by microarray

High copy number (296):
LOC729732 COMMD6 SELENOK ACTR8 CHDH ITIH1 GLT8D1 SPCS1 SNORD69 SNORD19B NEK4 SNORD19 GNL3 IQCF3 IQCF6 TEX264 IQCF4P GRM2 LINC00696 DUSP7 IQCF1 IQCF5 IQCF2 DCAF1 MANF
RBM15B MIR4787 RFT1 SPATA12 PRKCD HEMK1 C3orf18 CISH MAPKAPK3 GLYCTK MIR135A1 IL17RB CYB561D2 ZMYND10 TMEM115 NPRL2 ACY1 PCBP4 PARP3 ABHD14B RPL29 GPR62 RRP9 ABHD14A MUSTN1
STIMATE STIMATE-MUSTN1 ITIH3 CACNA2D3-AS1 ABHD14A-ACY1 ITIH4 BAP1 LRTM1 POC1A WNT5A RAD54L2 PDE12 TASOR CCDC66 NAA80 IFRD2 HYAL3 HYAL1 ZNF502 KIAA1143 ZNF501 KIF15 TUSC2 HYAL2 HESX1
ASB14 ARHGEF3-AS1 MIRLET7G CACNA1D DENND6A WDR82 ARF4 NICN1 IL17RD PTH1R TCTA AMT MYL3 USP19 QARS NDUFAF3 MIR191 WDR6 DALRD3 IMPDH2 MIR425 APEH MST1 NRADDP CCDC12
RBM5-AS1 P4HTM DAG1 MON1A MST1R ALAS1 TWF2 TLR9 QRICH1 CACNA2D2 DNAH1 ESRG RBM6 NISCH TNNC1 PHF7 SEMA3G CDHR4 AMIGO3 GMPPB RNF123 INKA1 MIR5193 IP6K1 PBRM1
SCAP MIR564 TMEM42 ZDHHC3 TGM4 XCR1 CCR1 CXCR6 LARS2-AS1 LIMD1-AS1 LIMD1 MIR4271 C3orf62 RASSF1 LARS2 GNAI2 SEMA3B LSMEM2 APPL1 USP4 PPM1M CCDC71 LAMB2 LAMB2P1 KLHDC8B
CIMIP7 ELP6 BSN-DT BSN UBA7 NBEAL2 CAMKV TRAIP ARIH2 TKT SETD2 SLC6A20 CCR9 RHOA ARIH2OS TOPAZ1 STAB1 ERC2-IT1 CDCP1 EXOSC7 CLEC3B TMEM158 RTP3 CCR2 CCR5
CCR3 PTPN23 ZNF660 ZNF35 ZNF197 FYCO1 SACM1L DNAH12 NT5DC2 UQCC5 LTF CCRL2 RBM5 CSPG5 KIF9 ARHGEF3 IHO1 GPX1 MIR138-1 LZTFL1 MIR1226 KLHL18 LRRC2 CRIPTO ALS2CL
TMIE PRSS50 LOC100132146 ABHD5 SLMAP SLC38A3 GNAT1 SEMA3F DCP1A ZNF445 TCAIM PRKAR2A SLC25A20 COL7A1 MIR711 DHX30 FLNB UCN2 DOCK3 ZKSCAN7 SNRK NCKIPSD KIF9-AS1 TMEM89 SLC26A6
FBXW12 UQCRC1 ABHD6 DNASE1L3 PRSS42P KCTD6 ACOX2 SNRK-AS1 CACNA2D3 ANO10 PDHB MIR4793 CELSR3 RARB RPP14 CAMP MIR4443 IP6K2 SMARCC1 OXSM NGLY1 TOP2B MIR4442 TREX1 LINC00692
SPINK8 NME6 MIR3938 CCDC51 ATRIP PLXNB1 TMA7 SEC22C POMGNT2 SS18L2 VIPR1 CDC25A GASK1A FAM107A MAP4 PXK PFKFB4 ZNF589 FAM3D LYZL4 SHISA5 HIGD1A KRABD1 ZNF662 ACKR2
CYP8B1 NKTR CCK ZBTB47 CCDC13 KLHL40 CCDC13-AS1 HHATL CFAP20DC ERC2 EIF1B TRAK1 ENTPD3 ENTPD3-AS1 RPL14 ZNF619 ZNF620 ZNF621 MOBP EIF1B-AS1 MANEA

Low copy number (379):
MAST3 SPTB SLC2A1 LOC642361 KCNJ15 TVP23C-CDRT4 ZNF185 ZNF488 CFAP206 CYFIP1 TMEM233 GSTM4 STX18-AS1 SH3TC1 ATP1A4 SPINK5 PKHD1 CRLF3 CCDC116 GRIA3 ORC3 SMIM31 STOX1 FAM157A CLCN4
ROS1 SUZ12 SYTL5 SH3GL1P1 LRRC37B SVIL TYW1 TEFM DPRXP4 ADAP2 TFDP2 KRT16P3 MIR4733 RNF135 ATAD5 KIRREL3 LIPA COPRS UTP6 THSD7A MIR365B MIR4725 MIR193A COL23A1 PRKCZ
TSPYL6 EVC SUZ12P1 MIR4724 LINC00654 MAGI2 CPT1B CHKB-CPT1B IGF1R DPH1 OVCA2 MIR132 MIR212 HIC1 CLUH OR1G1 OR1A2 OR1D2 OR1A1 OR3A2 OR3A1 OR5P2 SNORD91A TSR1 SNORD91B
SRR MNT SERPINF2 MIR1253 PAFAH1B1 OR1E2 OR1E1 OR3A3 OR1D4 SPATA22 ASPA ACYP2 RAB11FIP4 WDR81 MIR22HG TLCD2 MIR22 TRPV3 RPA1 METTL16 BHLHA9 TRARG1 TAX1BP3 P2RX5-TAX1BP3 EMC6
P2RX5 CRYAA ATP2A3 MYBBP1A GGT6 SPNS2 P2RX1 CAMKK1 HASPIN RTN4RL1 SHPK OR3A4P OMG EVI2B EVI2A MYO1C PITPNA-AS1 SCARF1 PRPF8 RILP INPP5K COLEC12 OR1D5 NUTM2A-AS1 SERPINF1
ASB13 SLC43A2 CRK SMYD4 SGSM2 PIMREG AIPL1 NCBP3 CNTNAP5 VMO1 C17orf107 GLTPD2 CHRNE PSMB6 MINK1 PLD2 TM4SF5 CAMTA2 PFN1 RNF167 GP1BA SPAG7 ENO3 SLC25A11 INCA1
SLC52A1 KIF1C CTNS MRM3 TBC1D28 ZNF594 USP6 ZNF232 SMG6 YWHAE RPAIN MIS12 DERL2 LOC728392 C1QBP RABEP1 MGC12916 MED11 CXCL16 ZMYND15 ARRB2 CDRT15 C17orf100 MIR4520-1 MIR4520-2
ALOX15P1 TLCD3A DBIL5P GEMIN4 SLC13A5 GLOD4 EVPLL FOXO3B ZNF286B LIAT1 FAT1 CYB5D2 SMTNL2 PELP1 KIAA0753 RFLNB TXNDC17 MED31 PITPNM3 KALRN TRIM16L KRT17P5 SACK1G ANKFY1 UBE2G1
CTNND2 WSCD1 NUP88 FBXW10 TVP23B MIR4731 XAF1 RANGRF SLC25A35 ARHGEF15 RPL26 RNF222 PITPNA CDRT15P1 LOC100128288 KRABD2 COX10 SPDYE4 CCDC42 SCIMP ZZEF1 ZFP3 NLRP1 MIEF2 SMCR8
LLGL1 FLII ALKBH5 TIMM22 LAMA2 CDRT7 HS3ST3B1 FBXO39 PRPSAP2 MFSD6L NF1 ALOX12 RNASEK MIR497HG MIR497 BCL6B SLC16A11 SLC16A13 MIR195 RNASEK-C17orf49 LOC100506713 BACC1 CLEC10A L3MBTL4 ASGR2
ELAC2 PLD6 VAMP2 MIR4521 BORCS6 COPS3 PLSCR3 ACADVL MIR324 PHF23 CLDN7 SLC2A4 GABARAP ELP5 DVL2 CTDNEP1 NDEL1 TMEM107 ASGR1 COX10-DT YBX2 ALOX12P2 DOC2B CNTROB LOC100130950
NLGN2 TMEM256-PLSCR3 TMEM256 CDRT4 SHMT1 TOP3A TRPV1 MIR3183 TRAPPC1 TNFSF13 PIK3R5 TNFSF12 TNFSF12-TNFSF13 KCNAB3 LOC284023 CHD3 SCARNA21 PIK3R6 FLCN PER1 AURKB POLR2A SLC35G6 PMP22 TNK1
ACAP1 NEURL4 EIF5A GPS2 DLG4 MYH10 PFAS MAGOH2P LOC284009 SCO1 ADPRM MYH3 TEKT1 HES7 ALOX12B MIR4314 GUCY2D NAA38 CYB5D1 TMEM88 KDM6B ALOXE3 RPL29P2 CFAP52 CHRNB1
SPEM2 SPEM1 FGF11 TMEM102 TEKT3 RASD1 MED9 LINC00324 CTC1 EFNB3 TMEM220 ZBTB4 TMEM95 FAM106C MPRIP ZNF287 ZNF624 MYH1 ALOX15B WRAP53 ATPAF2 DRG2 PIRT DHX33 TMEM238L
MYO15A LINC00670 MIR1288 UBB CENPV EIF4A1 SENP3-EIF4A1 SNORA67 SNORD10 SNORA48 SENP3 GLP2R KCTD11 MIR33B SREBF1 DRC3 SMCR5 SLC5A10 MYH4 SH3PXD2A NKAIN2 PIGL SNORD65 TRPV2 SNORD49A
SNORD49B SNHG29 MEIS3P1 TOM1L2
